Organism: Mus musculus
Source: Alliance of Genome Resources disease annotations
Evidence codes: IEA electronic annotation

Associated genes (1):
- Trim28 (tripartite motif-containing 28): implicated via orthology, IEA based on TRIM28 (Hsa)

Disease: hereditary Wilms' tumor
A nephroblastoma that results in either bilateral disease or a family history of Wilms' tumour.
Identifier: DOID:5183
Synonyms: hereditary Wilms' tumour; WT1
Parent terms: is a nephroblastoma
